decreased transitional stage T1 B cell number
Mus musculus, Mouse Genome Informatics, Mammalian Phenotype annotations of single-gene genotypes

reduced number of a type of transitional stage B cell that migrates from the bone marrow into the peripheral circulation, and finally to the spleen; this cell type has the phenotype surface IgM-positive, surface IgD-negative, CD21-negative, CD23-negative, and CD62L-negative

Identifier: MP:0009923
Synonyms: decreased T1 stage B cell number; decreased transitional one stage B lymphocyte number; decreased transitional one stage B-cell number; decreased transitional one stage B-lymphocyte number; reduced T1 stage B cell number; reduced transitional one stage B lymphocyte number
Parent terms: is a decreased transitional stage B cell number; is a abnormal transitional stage T1 B cell morphology

Genes whose perturbation gives this phenotype (16):
- Adgrg3 (adhesion G protein-coupled receptor G3): Adgrg3<tm1Zgwg>/Adgrg3<tm1Zgwg> PMID:24113187
- Bcl3 (B cell leukemia/lymphoma 3): Bcl3<tm1Sbn>/Bcl3<tm1Sbn> PMID:24244019
- Arid3a (AT-rich interaction domain 3A): Arid3a<tm1Pwt>/Arid3a<tm1Pwt> PMID:21199920
- Kdelr1 (KDEL (Lys-Asp-Glu-Leu) endoplasmic reticulum protein retention receptor 1): Kdelr1<m1Btlr>/Kdelr1<m1Btlr> PMID:26438836
- Spns2 (SPNS lysolipid transporter 2, sphingosine-1-phosphate): Spns2<tm1.2Nmoc>/Spns2<tm1.2Nmoc> PMID:22406534
- Syk (spleen tyrosine kinase): Syk<tm2.1(ZAP70)Fkfr>/Syk<tm2.1(ZAP70)Fkfr> PMID:22728826
- Duoxa2 (dual oxidase maturation factor 2): Duoxa2<tm1b(KOMP)Wtsi>/Duoxa2<tm1b(KOMP)Wtsi>
- Map3k14 (mitogen-activated protein kinase kinase kinase 14): Map3k14<tm1.2Gne>/Map3k14<tm1.2Gne> PMID:26116508
- Hax1 (HCLS1 associated X-1): Hax1<tm1.1Gach>/Hax1<tm1.1Gach> PMID:20865787
- Cttnbp2 (cortactin binding protein 2): Cttnbp2<tm1b(KOMP)Wtsi>/Cttnbp2<tm1b(KOMP)Wtsi>
- Atp11c (ATPase, class VI, type 11C): Atp11c<m1Btlr>/Y PMID:21423172
- Pepd (peptidase D): Pepd<tm1a(KOMP)Wtsi>/Pepd<tm1a(KOMP)Wtsi>
- Igh-J (immunoglobulin heavy chain, joining region): Igh-J<tm1.1Lave>/Igh-J<+> PMID:20018688; Igh-J<tm1.1Lave>/Igh-J<tm1.1Lave> PMID:20018688
- Cd22 (CD22 antigen): Cd22<tm1.1(CD22)Lnit>/Cd22<tm1.1(CD22)Lnit> PMID:22965838
- Mtor (mechanistic target of rapamycin kinase): Mtor<tm1Lgm>/Mtor<tm1Lgm> PMID:21079150
- Card11 (caspase recruitment domain family, member 11): Card11<em1Welu>/Card11<em1Welu> PMID:31784498; Card11<em1Welu>/Card11<+> PMID:31784498
